LMF2
Homo sapiens, miEAA, NPInter mature

microRNAs (17):
- hsa-miR-103a-2-5p
- hsa-miR-10b-3p
- hsa-miR-15b-5p
- hsa-miR-16-1-3p
- hsa-miR-195-3p
- hsa-miR-196b-3p
- hsa-miR-214-5p
- hsa-miR-27b-3p
- hsa-miR-296-3p
- hsa-miR-330-3p
- hsa-miR-331-3p
- hsa-miR-424-5p
- hsa-miR-425-5p
- hsa-miR-497-3p
- hsa-miR-503-3p
- hsa-miR-6835-3p
- hsa-miR-874-3p
